Organism: Homo sapiens
Source: Rat Genome Database disease ontology annotations
Evidence codes: IAGP association of genotype and phenotype

Genes annotated directly (1):
- PEX5 (peroxisomal biogenesis factor 5): IAGP from OMIM; IAGP from ClinVar PMID:25741868; IAGP from ClinVar PMID:26220973; 1 more

Disease: rhizomelic chondrodysplasia punctata type 5
A rhizomelic chondrodysplasia punctata that has material basis in autosomal recessive inheritance of homozygous or compound heterozygous mutation in the PEX5 gene on chromosome 12p13.31.
Identifier: DOID:0110854
Synonyms: RCDP5
Parent terms: is a rhizomelic chondrodysplasia punctata
